# negative regulation of adenylate cyclase activity

Organism: Gallus gallus
Source: Gene Ontology annotations
Aspect: biological process
Evidence codes: ISS sequence or structural similarity; NAS non-traceable author statement

Any process that stops, prevents, or reduces the frequency, rate or extent of adenylate cyclase activity.

Genes annotated directly (2):
- CHRM4 (cholinergic receptor muscarinic 4): involved in, NAS PMID:2154460
- PALM (paralemmin): involved in, ISS PMID:9813098

Identifier: GO:0007194
Synonyms: down regulation of adenylate cyclase activity; down-regulation of adenylate cyclase activity; downregulation of adenylate cyclase activity; negative regulation of adenylyl cyclase activity
Parent terms: is a negative regulation of catalytic activity; is a regulation of adenylate cyclase activity
